Organism: Homo sapiens
Source: miEAA, NPInter mature

microRNAs (1):
hsa-miR-378a-5p

microRNA set: TIGD1
